Leukemia_Lindvall04_30genes_HigherExpression
Homo sapiens, GeneSigDB

Table 3. Genes with higher expression in AML with complex karyotype compared to in AML with normal karyotype. 1According to NCBI (http://cgap.nci.nih.gov); 2Log2 scale

Tissue: Leukemia
Study organism: Human
Platform: Custom cDNA Array
Source paper: PMID 15377468, Table31

Genes (29):
- ABLIM1 (actin binding LIM protein 1)
- ANAPC1 (anaphase promoting complex subunit 1)
- APLP2 (amyloid beta precursor like protein 2)
- APP (amyloid beta precursor protein)
- ASCL1 (achaete-scute family bHLH transcription factor 1)
- BIN1 (bridging integrator 1)
- BTG2 (BTG anti-proliferation factor 2)
- CAPZB (capping actin protein of muscle Z-line subunit beta)
- CCNY (cyclin Y)
- CYFIP1 (cytoplasmic FMR1 interacting protein 1)
- ITGB1 (integrin subunit beta 1)
- ITM2A (integral membrane protein 2A)
- KMT2A (lysine methyltransferase 2A)
- MAPKAPK2 (MAPK activated protein kinase 2)
- MKNK2 (MAPK interacting serine/threonine kinase 2)
- MLEC (malectin)
- NASP (nuclear autoantigenic sperm protein)
- RTBDN (retbindin)
- SCRN1 (secernin 1)
- SLC35B2 (solute carrier family 35 member B2)
- SLC44A2 (solute carrier family 44 member 2 (CTL2 blood group))
- SMC3 (structural maintenance of chromosomes 3)
- SPTBN1 (spectrin beta, non-erythrocytic 1)
- SRPRA (SRP receptor subunit alpha)
- STK24 (serine/threonine kinase 24)
- TRIO (trio Rho guanine nucleotide exchange factor)
- TTC17 (tetratricopeptide repeat domain 17)
- TTLL12 (tubulin tyrosine ligase like 12)
- YARS1 (tyrosyl-tRNA synthetase 1)
